Naive CD4+ T cell, Arthrosis
Homo sapiens, CellMarker 2.0

Cell Ontology: CL:0000895
Papers: Comprehensive TCR repertoire analysis of CD4 + T-cell subsets in rheumatoid arthritis. Journal of autoimmunity 2020 (PMID 32115259)
Tissue: Arthrosis
Condition: normal

Marker genes (2):
- CD45RA: experiment (PMID 32115259)
- CCR7 (C-C motif chemokine receptor 7): experiment (PMID 32115259)
